# cytosolic ribosome assembly

Organism: Drosophila melanogaster
Source: Gene Ontology annotations
Aspect: biological process
Evidence codes: IBA biological aspect of ancestor; IDA direct assay; IEA electronic annotation

The aggregation, arrangement and bonding together of the large and small ribosomal subunits into a functional cytosolic ribosome. Distinct stages of this process take place first in the nucleolus, then in the nucleus and finally in the cytosol.

Genes annotated directly (3):
- CG33158 (uncharacterized protein): involved in, IBA; IEA
- eIF6 (eukaryotic translation initiation factor 6): involved in, IEA
- Sbds (SBDS ribosome maturation factor): involved in, IDA PMID:33115644; IEA

Further genes annotated to more specific terms (6):
CG40813 CG32706 CG10993 CG6999 CG32708 CG41562

Identifier: GO:0042256
Synonyms: mature ribosome assembly
Parent terms: is a ribosome assembly
Child terms with annotated genes: cytosolic small ribosomal subunit assembly (6)
